Disease: Lynch syndrome
Species: Rattus norvegicus
Database: Rat Genome Database disease ontology annotations
Description: A syndrome that is characterized by an increased risk for colon cancer and cancers of the endometrium, ovary, stomach, small intestine, hepatobiliary tract, urinary tract, brain, and skin and has material basis in mutation of mismatch repair genes that increases the risk of many types of cancers.
Identifier: DOID:3883
Synonyms: APC-mutation negative familial colorectal cancer; familial nonpolyposis colon cancer; hereditary defective mismatch repair syndrome; hereditary non-polyposis colon cancer; hereditary nonpolyposis colon cancer; Hereditary non-polyposis colon cancer syndrome
Parent terms: is a autosomal dominant disease; is a Hereditary Neoplastic Syndromes; is a Colorectal Neoplasms; is a DNA Repair-Deficiency Disorders
Child terms with annotated genes: hereditary nonpolyposis colorectal cancer type 8 (1); Lynch syndrome 1 (12); hereditary nonpolyposis colorectal cancer type 5 (3); hereditary nonpolyposis colorectal cancer type 6 (1); hereditary nonpolyposis colorectal cancer type 2 (4); hereditary nonpolyposis colorectal cancer type 4 (3); hereditary nonpolyposis colorectal cancer type 7 (1)
Evidence codes: ISO sequence orthology; ISS sequence or structural similarity

Genes annotated directly (52):
- Epm2aip1 (EPM2A interacting protein 1): ISO from ClinVar PMID:28492532
- Ca9 (carbonic anhydrase 9): ISO PMID:17855694
- Gstt1 (glutathione S-transferase theta 1): ISO PMID:9834266
- Ppm1b (protein phosphatase, Mg2+/Mn2+ dependent, 1B): ISO from ClinVar PMID:28492532
- Rnasel (ribonuclease L): onset, ISO PMID:16054567
- Tcf4 (transcription factor 4): ISO PMID:28218421
- Nr0b2 (nuclear receptor subfamily 0, group B, member 2): ISO from ClinVar PMID:11136233
- Aimp2 (aminoacyl tRNA synthetase complex-interacting multifunctional protein 2): ISO from ClinVar PMID:18602922
- Kcnk12 (potassium two pore domain channel subfamily K member 12): ISO from ClinVar PMID:18269114
- Brca2 (BRCA2, DNA repair associated): ISO from ClinVar PMID:25741868
- Mlh3 (mutL homolog 3): ISO from ClinVar PMID:11586295; ISO PMID:11586295; ISO from CTD PMID:12702580
- Marcks (myristoylated alanine rich protein kinase C substrate): ISO PMID:28218421
- Smad3 (SMAD family member 3): ISO PMID:10819637
- Chek2 (checkpoint kinase 2): ISO from ClinVar PMID:12049740; ISO from ClinVar PMID:12499371
- Epcam (epithelial cell adhesion molecule): ISO from ClinVar PMID:11830542; ISO from ClinVar PMID:18572020; ISO from CTD PMID:25701956
- Fancm (FA complementation group M): ISO from ClinVar PMID:17289582
- Taf1b (TATA-box binding protein associated factor, RNA polymerase I subunit B): ISO PMID:28218421
- Ca12 (carbonic anhydrase 12): ISO PMID:17855694
- Cftr (CF transmembrane conductance regulator): ISO from ClinVar PMID:26467025
- Acvr2a (activin A receptor type 2A): ISO PMID:28218421
- E2f4 (E2F transcription factor 4): ISO PMID:28218421
- Tgfbr2 (transforming growth factor, beta receptor 2): ISO from ClinVar PMID:25741868; ISO PMID:28218421; ISO from CTD PMID:9590282
- Ctnna1 (catenin alpha 1): ISO from ClinVar PMID:25741868
- Nudc (nuclear distribution C, dynein complex regulator): ISO from ClinVar PMID:11136233; ISO from ClinVar PMID:33094510
- Tpp1 (tripeptidyl peptidase 1): ISO from ClinVar PMID:10330339
- Rnaset2 (ribonuclease T2): ISO PMID:28218421
- Eif2b2 (eukaryotic translation initiation factor 2B subunit beta): ISO from ClinVar PMID:25741868
- Gstm1 (glutathione S-transferase mu 1): ISO PMID:9834266
- Cdh1 (cadherin 1): ISO from ClinVar
- Smad2 (SMAD family member 2): ISO PMID:10819637
- Smarca4 (SWI/SNF related BAF chromatin remodeling complex subunit ATPase 4): ISO from ClinVar PMID:25741868
- Msh6 (mutS homolog 6): ISO from ClinVar PMID:10348829; ISO from CTD PMID:11586295; ISO from ClinVar PMID:25231023; 42 more
- Ca2 (carbonic anhydrase 2): ISO PMID:17855694
- Cd44 (CD44 molecule): ISO from CTD PMID:28255344
- Fbxo11 (F-box protein 11): ISO from ClinVar PMID:18269114
- Pms2 (PMS1 homolog 2, mismatch repair system component): ISO from ClinVar PMID:10037723; ISO from CTD PMID:14756672; ISO PMID:16472587; 25 more
- Dok7 (docking protein 7): ISO from ClinVar PMID:22661499
- Smad4 (SMAD family member 4): ISO PMID:10819637
- Mlh1 (mutL homolog 1): ISO from ClinVar PMID:08808596; ISO from CTD PMID:14756672; ISO from ClinVar PMID:17569143; 54 more
- Aste1 (asteroid structure-specific endonuclease 1): ISO PMID:28218421
- Mre11 (MRE11 double strand break repair nuclease): ISO PMID:28218421
- Kcng3 (potassium voltage-gated channel modifier subfamily G member 3): ISO from ClinVar PMID:28492532
- Slc22a30 (solute carrier family 22 member 30): ISO PMID:28218421
- Pms1 (PMS1 homolog 1, mismatch repair system component): ISO from ClinVar PMID:25741868; ISO PMID:8072530
- Rps20 (ribosomal protein S20): ISO from ClinVar PMID:25741868
- Cyp2a3 (cytochrome P450, family 2, subfamily a, polypeptide 3): ISO from ClinVar PMID:28306719
- Apc (APC regulator of WNT signaling pathway): ISO from CTD PMID:7661930
- Cdkn1b (cyclin-dependent kinase inhibitor 1B): ISO from ClinVar PMID:25741868
- Six3 (SIX homeobox 3): ISO from ClinVar PMID:28492532
- Msh2 (mutS homolog 2): ISO from ClinVar PMID:1; ISO from ClinVar PMID:10023327; ISO from ClinVar PMID:10077621; 80 more | onset, ISO PMID:10404063
- Tgfbr1 (transforming growth factor, beta receptor 1): ISO PMID:17613544
- Kras (KRAS proto-oncogene, GTPase): ISO PMID:28218421

Further genes annotated to more specific terms (9):
Msh6<m1Hubr>, Ryr1, Palb2, Ctsa, Rb1, Fhit, Mutyh, Lrrfip2, Atm
